# hyperlipoproteinemia type III

Organism: Rattus norvegicus
Source: Alliance of Genome Resources disease annotations
Evidence codes: IEA electronic annotation

A familial hyperlipidemia that has material basis in by homozygous, compound heterozygous, or heterozygous mutation in the APOE gene on chromosome 19q13.

Associated genes (2):
- Apoe (apolipoprotein E): implicated via orthology, IEA based on APOE (Hsa)
- Apoc3 (apolipoprotein C3): implicated via orthology, IEA based on APOC3 (Hsa)

Identifier: DOID:3145
Synonyms: apolipoprotein E, deficiency or defect of; carbohydrate induced hyperlipemia; Dysbetalipoproteinemia; DYSBETALIPOPROTEINEMIA DUE TO DEFECT IN APOLIPOPROTEIN E-d; Familial Dysbetalipoproteinemia; familial hypercholesterolaemia with hyperlipaemia
Parent terms: is a Apolipoprotein E, Deficiency or Defect of; is a Hyperlipoproteinemias
